# FRG1

Organism: Homo sapiens
Source: miEAA, miRTarBase mature

microRNAs (2):
hsa-miR-1-3p, hsa-miR-30a-5p
